Gene list: cranial nerve V
Species: Danio rerio
Database: FishEnrichr library Phenotype GeneRIF
Set type: genes linked to the term through PubMed papers that mention both

Genes (10):
192346, ackr3a, cxcl12a, diras1a, diras1b, gbx2, klf6a, klf7a, robo2, trpv1
